# brain small vessel disease 6 with leukoencephalopathy

Organism: Homo sapiens
Source: Rat Genome Database disease ontology annotations
Evidence codes: IAGP association of genotype and phenotype

A brain small vessel disease characterized by central nervous system manifestations, including migraine, stroke, transient movement disorders, gait disturbance, and progressive cognitive decline that has material basis in heterozygous mutation in the CTSA gene on chromosome 20q13.

Genes annotated directly (1):
- CTSA (cathepsin A): IAGP from ClinVar; IAGP from OMIM; IAGP from ClinVar PMID:25741868; 2 more

Identifier: DOID:0061236
Synonyms: brain small vessel disease 6; BSVD6; CARASAL
Parent terms: is a autosomal dominant disease; is a brain small vessel disease
